4-Chloro-3,5-dimethylphenol
Homo sapiens, DSigDB

Evidence: PubChem bioassay activity

Targets (2):
- MRGPRX1 (MAS related GPR family member X1)
- NFE2L2 (NFE2 like bZIP transcription factor 2): Potency 10.8707 uM
